Disease: osteochondrodysplasia
Species: Saccharomyces cerevisiae S288C
Database: Alliance of Genome Resources disease annotations
Description: A bone development disease that results in defective development of cartilage or bone.
Identifier: DOID:2256
Synonyms: cartilage development disorder; chondrodystrophic myotonia; chondrodystrophy; congenital anomaly of cartilage; late onset spondyloepiphyseal dysplasia; late spondyloepiphyseal dysplasia
Parent terms: is a bone development disease; is a cartilage disease
Child terms with annotated genes: asphyxiating thoracic dystrophy (1); atelosteogenesis (1); brachyolmia (1); hypoparathyroidism-retardation-dysmorphism syndrome (1); hypertrichotic osteochondrodysplasia Cantu type (2); chondrodysplasia-pseudohermaphroditism syndrome (2); Leri-Weill dyschondrosteosis (1); hypomyelinating leukodystrophy 26 (1); metaphyseal dysplasia (3); spondyloepimetaphyseal dysplasia (12); achondrogenesis (1); diaphyseal medullary stenosis with malignant fibrous histiocytoma (1); Ehlers-Danlos syndrome spondylodysplastic type 3 (1); CODAS syndrome (1); parastremmatic dwarfism (1); Greenberg dysplasia (1); Saul-Wilson syndrome (1); otopalatodigital syndrome spectrum disorder (1); spondyloepiphyseal dysplasia (6); spondylometaphyseal dysplasia (7); osteogenesis imperfecta (6); multiple epiphyseal dysplasia (1); cleidocranial dysplasia (2); acrodysostosis (1); diastrophic dysplasia (1); chondrodysplasia punctata (5); Caffey disease (1); Weissenbacher-Zweymuller syndrome (4); achondroplasia (1); Camurati-Engelmann disease (1); Fibrous Dysplasia of Bone (1)
Evidence codes: IEA electronic annotation; ISS sequence or structural similarity

Associated genes (6):
- YHP1 (Yhp1p): implicated via orthology, IEA based on SHOX (Hsa)
- RCH1 (Rch1p): implicated, ISS based on SLC10A7 (Hsa) PMID:29878199
- SKO1 (Sko1p): implicated via orthology, IEA based on Atf2 (Mmu)
- PAM16 (import motor complex subunit PAM16): implicated, ISS based on PAM16 (Hsa) PMID:24786642
- EMP65 (Emp65p): implicated via orthology, IEA based on TAPT1 (Hsa)
- YPR003C (uncharacterized protein): implicated via orthology, IEA based on SLC26A2 (Hsa)

Further genes annotated to more specific terms (58):
MEU1, SEC15, EUG1, SFB3, ERG26, KSS1, PEX5, CPR5, YKE4, ERG24, NMA2, PHO87, GPX1, TRE1, RPL13B, GUP2, TIF6, PHO8, POP1, FUN30, SEC4, PIM1, VMR1, RPL13A, CPR2,
YVC1, PHO91, RTG3, GUP1, RPL10, SLP1, MET3, NMA1, YBT1, TRE2, PEX9, PHO90, GPA1, FIG4, PAC2, HDA1, PCT1, PLC1, MET14, COG4, PSD1, HYR1, HUT1, BEM1, GPX2,
PDE2, ERD2, FUS3, RIA1, SDO1, PEX7, SEC20, TRS20
